Organism: Homo sapiens
Source: Probes & Drugs

Targets (4):
- CYP2C9 (cytochrome P450 family 2 subfamily C member 9): biochemical pActivity 4.55
- CYP2D6 (cytochrome P450 family 2 subfamily D member 6 (gene/pseudogene)): biochemical pActivity 4.85
- CYP3A4 (cytochrome P450 family 3 subfamily A member 4): biochemical pActivity 4.6
- GAA (alpha glucosidase): biochemical pActivity 4.6

Compound: PD226566
